# heat sensitivity: normal (calcium dichloride)

Organism: Saccharomyces cerevisiae S288C
Source: Saccharomyces Genome Database phenotype annotations

Genes whose perturbation gives this phenotype (2):
- PIK1 (1-phosphatidylinositol 4-kinase): conditional, classical genetics, elevated temperature (37°C) PMID:8194527
- STT4 (1-phosphatidylinositol 4-kinase STT4): conditional, classical genetics, elevated temperature (37°C) PMID:1538690

Parent terms: is a heat sensitivity: normal
